# STAT2 (signal transducer and activator of transcription 2)

Organism: Homo sapiens
Source: ChEA3, Enrichr query co-occurrence library
Content: the 300 genes that most often appear with the factor in gene lists submitted for enrichment analysis

Co-occurring genes (295):
STAT1, IFIT3, IRF7, PARP14, IFIT2, ISG15, IFIT1, XAF1, RSAD2, IRF9, IFIH1, RIGI, OAS2, SEC14L2, PARP9, IFI35, GBP2, IFI44, MX1, IRF1, SAMD9L, UBE2L6, CXCL10, USP18, LGALS3BP,
RTP4, OAS3, OASL, CMPK2, PARP12, DHX58, BST2, IFITM3, EIF2AK2, DDX60, HERC6, DTX3L, ISG20, MX2, PSMB9, HELZ2, RNF213, GBP4, B2M, PSMB8, TNFSF10, SP110, EPSTI1, PML, EGR1,
ZNFX1, TRIM21, SAMHD1, UBA7, NLRC5, LY6E, ADAR, GBP3, OAS1, SP100, SLFN5, WARS1, STAT3, CD274, ZBP1, IFI6, IFITM1, TXNIP, SEC14L3, PLSCR1, NCOA3, ICAM1, HOOK2, BHLHE40, NMI,
AURKB, GBP5, PSMB10, TRIM25, TAPBP, CDKN1A, CCL5, IFI27, GBP1, IFI44L, CASP1, TNFAIP3, JUN, PSME2, IFI16, FOS, LGALS9, ATF3, LAP3, SLC38A1, NFKBIA, PARP10, SOCS3, CCL2, KLF6,
MT2A, MLKL, NAMPT, MYD88, MOV10, JAK2, TRAFD1, PXDN, DUSP12, NFKBIZ, TMEM140, IFITM2, GRN, CD74, TRIM22, ABCA1, ZC3HAV1, CEBPB, CTSS, SOCS1, TGFBI, SERPING1, ITM2C, JUNB, TDRD7,
BCL6, ZFP36, HMOX1, BATF2, TGM2, CASP4, APOL6, TRAF3, CD44, CTDSP2, PSME1, THBS1, DDIT4, CFB, DDR2, BCL3, C3, TNFSF13B, TLR3, PRNP, HERC5, ANXA1, SAMD9, PNPT1, DPYSL2,
SGK1, MVP, CTSC, GADD45B, CTSB, AHNAK, SERPINE1, NPPC, CD38, IRGM, NDRG1, SOD2, MTCH1, LRIG1, LYN, CFLAR, SHISA5, BTG1, VIM, DLEC1, MYC, CEBPD, PLAUR, CD68, IRF8,
FN1, TENT5A, ARID5B, FLNB, BTG2, LGALS1, TNFAIP2, PDPK1, IL6, LGMN, MXD1, ETS1, SLC15A3, ID2, CSF1, LGALS13, IL1RN, NFKB1, IL1B, TSC22D3, FASN, TINAGL1, TRIM14, PTGS2, CXXC1,
DUSP6, ADM, CSRNP1, KLF4, PPM1K, BIRC3, NT5C3A, GLRX, GCH1, SLC2A1, HOOK3, TIMP1, OPTN, NUPR1, LDLR, LITAF, IFIT5, GPNMB, CCND1, MAP3K8, LGALS3, TFRC, TLR2, IER3, AGRN,
STING1, IFI30, GBP7, NAPSA, ITGB2, NCOA7, ANXA2, IL7R, NFKB2, DUSP5, CCND2, POLR1G, MYH9, CD40, PLEK, GBP6, PHF11, SERPINB9, FGL2, LONP1, PIK3AP1, HIF1A, PPP1R15A, CITED2, MYOF,
SCARB2, GLIPR2, CCN2, RNF19B, PKN1, EPRS1, SLC7A5, DRAM1, ITGA5, SERPINB8, MARCKS, CXCL16, IL15RA, CSTB, PIK3IP1, CXCR4, TNFRSF1B, IRF2, PHLDA1, MAFB, THEMIS2, SQSTM1, OGFR, SLC2A3, UNC93B1,
IL15, TOR3A, DNPEP, ID3, TRANK1, IDO1, STAT6, RGS2, HOOK1, NPC2, GDF15, NIBAN1, VEGFA, S100A10, PRKCSH, RELB, FOSL2, LCN2, FBXO6, ACSL1
